rhinitis
Mus musculus, Rat Genome Database disease ontology annotations

A upper respiratory infectious disease which involves irritation and inflammation of the mucous membrane of the nose due to viruses, bacteria or irritants. The inflammation results in generation of excessive amounts of mucus leading to runny nose, as well as nasal congestion and post-nasal drip.

Identifier: DOID:4483
Synonyms: nasal catarrh; rhinitides; runny nose
Parent terms: is a nasal cavity disease; is a Inflammation; is a Respiratory Tract Infections
Child terms with annotated genes: allergic rhinitis (131); chronic rhinitis (3); Rhinosinusitis (55)
Evidence codes: IDA direct assay; IEP expression pattern; IMP mutant phenotype; ISO sequence orthology

Genes annotated directly (91):
- Adam33 (a disintegrin and metallopeptidase domain 33): susceptibility, ISO PMID:15298558; ISO PMID:18778489
- Ang (angiogenin, ribonuclease, RNase A family, 5): ISO PMID:19178538
- Bdkrb1 (bradykinin receptor, beta 1): ISO PMID:12165532
- Bdkrb2 (bradykinin receptor, beta 2): ISO PMID:11149999; ISO PMID:1890650
- Bdnf (brain derived neurotrophic factor): ISO PMID:20464992 | susceptibility, ISO PMID:21723144
- C3 (complement component 3): ISO PMID:17345707; ISO PMID:20109314
- C3ar1 (complement component 3a receptor 1): severity, ISO PMID:18538384
- C5ar1 (complement component 5a receptor 1): ISO PMID:18538384
- Casp1 (caspase 1): IDA PMID:20974310; ISO PMID:12396474
- Cat (catalase): treatment, IEP PMID:21541033
- Ccl1 (C-C motif chemokine ligand 1): ISO PMID:17982926
- Ccl11 (C-C motif chemokine ligand 11): ISO PMID:16765544; ISO PMID:17999785 | severity, ISO PMID:16120080
- Ccl17 (C-C motif chemokine ligand 17): ISO PMID:17517104
- Ccl19 (C-C motif chemokine ligand 19): IMP PMID:17947663
- Ccl22 (C-C motif chemokine ligand 22): ISO PMID:17517104
- Ccl24 (C-C motif chemokine ligand 24): ISO PMID:15580493; ISO PMID:17982926
- Ccl26 (C-C motif chemokine ligand 26): ISO PMID:15580493; ISO PMID:24989688
- Ccl4 (C-C motif chemokine ligand 4): ISO PMID:19786211
- Ccl7 (C-C motif chemokine ligand 7): ISO PMID:17982926
- Ccl8 (C-C motif chemokine ligand 8): ISO PMID:20625511
- Ccr2 (C-C motif chemokine receptor 2): susceptibility, ISO PMID:17135764
- Ccr3 (C-C motif chemokine receptor 3): ISO PMID:17135764; ISO PMID:17156343; ISO PMID:20696593
- Cd14 (CD14 antigen): resistance, ISO PMID:16950285 | susceptibility, ISO PMID:20109306
- Cd28 (CD28 antigen): ISO PMID:21356099
- Cd80 (CD80 antigen): IEP PMID:21108691
- Cdc42 (cell division cycle 42): ISO PMID:19432938
- Cftr (CF transmembrane conductance regulator): ISO from CTD PMID:16083808
- Crhr1 (corticotropin releasing hormone receptor 1): ISO PMID:17597629
- Crhr2 (corticotropin releasing hormone receptor 2): ISO PMID:17597629
- Ctla4 (cytotoxic T-lymphocyte-associated protein 4): ISO PMID:17625281
- Cx3cl1 (C-X3-C motif chemokine ligand 1): ISO PMID:14657873
- Cxcl5 (C-X-C motif chemokine ligand 5): ISO PMID:20659080
- Cyp2d22 (cytochrome P450, family 2, subfamily d, polypeptide 22): ISO PMID:20088379
- Cysltr1 (cysteinyl leukotriene receptor 1): IMP PMID:15379985; IMP PMID:17627772; ISO PMID:16689996; 1 more
- Cysltr2 (cysteinyl leukotriene receptor 2): ISO PMID:16689996
- Dnah11 (dynein, axonemal, heavy chain 11): ISO from ClinVar PMID:25741868
- Fcer1a (Fc receptor, IgE, high affinity I, alpha polypeptide): ISO PMID:20650300
- Fis1 (fission, mitochondrial 1): ISO PMID:28146064
- H2-Aa (histocompatibility 2, class II antigen A, alpha): susceptibility, ISO PMID:14990915
- H2-Ab1 (histocompatibility 2, class II antigen A, beta 1): susceptibility, ISO PMID:14990915
- Hdc (histidine decarboxylase): ISO PMID:15054596; ISO PMID:20608921
- Hnmt (histamine N-methyltransferase): ISO from CTD PMID:17651147
- Hrh1 (histamine receptor H1): ISO from CTD PMID:12167471
- Il13 (interleukin 13): IMP PMID:16120094; ISO PMID:20696593 | disease progression, IMP PMID:17088137 | susceptibility, ISO PMID:20358028; ISO PMID:20484924
- Il13ra2 (interleukin 13 receptor, alpha 2): IDA PMID:17088137
- Il15 (interleukin 15): IDA PMID:16750998
- Il16 (interleukin 16): IEP PMID:19295235; ISO PMID:18254318
- Il17a (interleukin 17A): ISO PMID:19927541; ISO PMID:20506642
- Il18 (interleukin 18): IEP PMID:17305282; ISO PMID:17323858 | disease progression, ISO PMID:15934281
- Il1b (interleukin 1 beta): ISO PMID:10224452; ISO PMID:20490816 | susceptibility, ISO PMID:14533660
- Il1rn (interleukin 1 receptor antagonist): ISO PMID:10224452; ISO PMID:15178892 | susceptibility, ISO PMID:14533660
- Il2 (interleukin 2): susceptibility, ISO PMID:16333313
- Il21 (interleukin 21): IDA PMID:17982108
- Il22 (interleukin 22): severity, ISO PMID:21535180
- Il22b (interleukin 22B): severity, ISO PMID:21535180
- Il23r (interleukin 23 receptor): susceptibility, ISO PMID:23696856
- Il27ra (interleukin 27 receptor, alpha): IMP PMID:19354069
- Il4 (interleukin 4): IEP PMID:21208219; ISO PMID:18826099; ISO from CTD PMID:19672097
- Il4ra (interleukin 4 receptor, alpha): ISO PMID:15564773
- Il5 (interleukin 5): IMP PMID:11884474
- Il9 (interleukin 9): ISO PMID:20525149
- Lep (leptin): ISO PMID:19860581
- Mbl2 (mannose-binding lectin (protein C) 2): susceptibility, ISO PMID:18831943
- Mfn1 (mitofusin 1): ISO PMID:28146064
- Mif (macrophage migration inhibitory factor (glycosylation-inhibiting factor)): IMP PMID:15922619 | severity, ISO PMID:15053202
- Ms4a2 (membrane-spanning 4-domains, subfamily A, member 2): ISO PMID:15480314
- Muc5ac (mucin 5, subtypes A and C, tracheobronchial/gastric): ISO PMID:15715404; ISO PMID:20696593
- Ngf (nerve growth factor): ISO PMID:10224365; ISO PMID:19958603
- Ngfr (nerve growth factor receptor (TNFR superfamily, member 16)): ISO PMID:18647313
- Nod1 (nucleotide-binding oligomerization domain containing 1): ISO PMID:20384614
- Nod2 (nucleotide-binding oligomerization domain containing 2): susceptibility, ISO PMID:12704363
- Nos2 (nitric oxide synthase 2, inducible): ISO PMID:18254476
- Npy (neuropeptide Y): ISO from CTD PMID:12746121
- Ntrk1 (neurotrophic tyrosine kinase, receptor, type 1): ISO PMID:18647313
- Opa1 (OPA1, mitochondrial dynamin like GTPase): ISO PMID:28146064
- Pik3cd (phosphatidylinositol-4,5-bisphosphate 3-kinase catalytic subunit delta): ISO from ClinVar PMID:25741868
- Plau (plasminogen activator, urokinase): IEP PMID:21339035
- Ptgdr2 (prostaglandin D2 receptor 2): IMP PMID:19608418; ISO PMID:19230460
- Scgb3a2 (secretoglobin, family 3A, member 2): ISO PMID:17218572; ISO PMID:21385388
- Serpine1 (serine (or cysteine) peptidase inhibitor, clade E, member 1): susceptibility, ISO PMID:19063817
- Sftpd (surfactant associated protein D): susceptibility, ISO PMID:19493231
- Tap1 (transporter 1, ATP-binding cassette, sub-family B (MDR/TAP)): susceptibility, ISO PMID:17982230
- Tbxa2r (thromboxane A2 receptor): ISO from CTD PMID:12167471
- Tgfb1 (transforming growth factor, beta 1): ISO PMID:18423831
- Tlr2 (toll-like receptor 2): ISO PMID:18219831 | susceptibility, ISO PMID:19763595
- Tlr6 (toll-like receptor 6): ISO PMID:20815312
- Tlr7 (toll-like receptor 7): sexual dimorphism, ISO PMID:18682521
- Tlr8 (toll-like receptor 8): sexual dimorphism, ISO PMID:18682521
- Tnf (tumor necrosis factor): ISO PMID:15120189; ISO PMID:20696593
- Vegfa (vascular endothelial growth factor A): ISO PMID:19178538
- Vip (vasoactive intestinal polypeptide): ISO from CTD PMID:12746121

Shown not to apply (3):
- Hnmt : no association, ISO PMID:17651147
- Tap1 : no association, ISO PMID:12018331
- Tlr2 : no association, ISO PMID:19128592

Further genes annotated to more specific terms (127):
- Abca4 (ATP-binding cassette, sub-family A member 4)
- Abcb1a (ATP-binding cassette, sub-family B member 1A)
- Adamts18 (ADAM metallopeptidase with thrombospondin type 1 motif 18)
- Adipoq (adiponectin, C1Q and collagen domain containing)
- Adnp (activity-dependent neuroprotective protein)
- Alb (albumin)
- Alox5 (arachidonate 5-lipoxygenase)
- Alox5ap (arachidonate 5-lipoxygenase activating protein)
- Anxa1 (annexin A1)
- Apoa4 (apolipoprotein A-IV)
- Asxl2 (ASXL transcriptional regulator 2)
- Asxl3 (ASXL transcriptional regulator 3)
- Bcl2 (B cell leukemia/lymphoma 2)
- C4a (complement C4A)
- Ccl2 (C-C motif chemokine ligand 2)
- Ccl20 (C-C motif chemokine ligand 20)
- Ccl5 (C-C motif chemokine ligand 5)
- Ccr5 (C-C motif chemokine receptor 5)
- Cd40 (CD40 antigen)
- Cd40lg (CD40 ligand)
- Cd86 (CD86 antigen)
- Cd8a (CD8 subunit alpha)
- Cdhr3 (cadherin-related family member 3)
- Chia1 (chitinase, acidic 1)
- Chit1 (chitinase 1)
- Cldn3 (claudin 3)
- Cldn7 (claudin 7)
- Clec16a (C-type lectin domain family 16, member A)
- Cma1 (chymase 1, mast cell)
- Col2a1 (collagen, type II, alpha 1)
- Crlf2 (cytokine receptor-like factor 2)
- Csta2 (cystatin A family member 2)
- Ctcf (CCCTC-binding factor)
- Cxcr1 (C-X-C motif chemokine receptor 1)
- Cxcr2 (C-X-C motif chemokine receptor 2)
- Cyp24a1 (cytochrome P450, family 24, subfamily a, polypeptide 1)
- Cyp27b1 (cytochrome P450, family 27, subfamily b, polypeptide 1)
- Cyp2c38 (cytochrome P450, family 2, subfamily c, polypeptide 38)
- Cyp2c66 (cytochrome P450, family 2, subfamily c, polypeptide 66)
- Dnah5 (dynein, axonemal, heavy chain 5)
- Dyrk1a (dual-specificity tyrosine phosphorylation regulated kinase 1a)
- Ear1 (eosinophil-associated, ribonuclease A family, member 1)
- Edn1 (endothelin 1)
- Egr1 (early growth response 1)
- Emsy (EMSY, BRCA2-interacting transcriptional repressor)
- Ercc1 (excision repair cross-complementing rodent repair deficiency, complementation group 1)
- F2 (coagulation factor II)
- F2rl1 (F2R like trypsin receptor 1)
- Fcgr4 (Fc receptor, IgG, low affinity IV)
- Fga (fibrinogen alpha chain)
- Flg (filaggrin)
- Gata2 (GATA binding protein 2)
- Ghsr (growth hormone secretagogue receptor)
- Gjb2 (gap junction protein, beta 2)
- Glcci1 (glucocorticoid induced transcript 1)
- Gria1 (glutamate receptor, ionotropic, AMPA1 (alpha 1))
- Gria2 (glutamate receptor, ionotropic, AMPA2 (alpha 2))
- Grin2b (glutamate receptor, ionotropic, NMDA2B (epsilon 2))
- Gsto1 (glutathione S-transferase omega 1)
- Gstp1 (glutathione S-transferase, pi 1)
- H2-M3 (histocompatibility 2, M region locus 3)
- Hgf (hepatocyte growth factor)
- Hmox1 (heme oxygenase 1)
- Icam1 (intercellular adhesion molecule 1)
- Ifng (interferon gamma)
- Ifngr1 (interferon gamma receptor 1)
- Igf1 (insulin-like growth factor 1)
- Ighe (Immunoglobulin heavy constant epsilon)
- Il10 (interleukin 10)
- Il12rb1 (interleukin 12 receptor, beta 1)
- Il17f (interleukin 17F)
- Il1a (interleukin 1 alpha)
- Il1r1 (interleukin 1 receptor, type I)
- Il1rl1 (interleukin 1 receptor-like 1)
- Il22ra1 (interleukin 22 receptor, alpha 1)
- Il25 (interleukin 25)
- Il3 (interleukin 3)
- Il6 (interleukin 6)
- Irak4 (interleukin-1 receptor-associated kinase 4)
- Itgb2 (integrin beta 2)
- Kdr (kinase insert domain protein receptor)
- Ldlr (low density lipoprotein receptor)
- Lpp (LIM domain containing preferred translocation partner in lipoma)
- Ltc4s (leukotriene C4 synthase)
- Mir19a (microRNA 19a)
- Mmp2 (matrix metallopeptidase 2)
- Mmp9 (matrix metallopeptidase 9)
- Mrc1 (mannose receptor, C type 1)
- Muc1 (mucin 1, transmembrane)
- Nlrc4 (NLR family, CARD domain containing 4)
- Nos3 (nitric oxide synthase 3, endothelial cell)
- Npsr1 (neuropeptide S receptor 1)
- Nr3c1 (nuclear receptor subfamily 3, group C, member 1)
- Ocln (occludin)
- Oxr1 (oxidation resistance 1)
- Papss1 (3'-phosphoadenosine 5'-phosphosulfate synthase 1)
- Pcdh1 (protocadherin 1)
- Pon1 (paraoxonase 1)
- Pparg (peroxisome proliferator activated receptor gamma)
- Ppp2r5d (protein phosphatase 2, regulatory subunit B', delta)
- Prdx6 (peroxiredoxin 6)
- Prg2 (proteoglycan 2, bone marrow)
- Prkg1 (protein kinase, cGMP-dependent, type I)
- Prkra (protein kinase, interferon inducible double stranded RNA dependent activator)
- Prnp (prion protein)
- Pstpip1 (proline-serine-threonine phosphatase-interacting protein 1)
- Ptgds (prostaglandin D2 synthase (brain))
- Ptgs1 (prostaglandin-endoperoxide synthase 1)
- Ptgs2 (prostaglandin-endoperoxide synthase 2)
- Rora (RAR-related orphan receptor alpha)
- Scgb1a1 (secretoglobin, family 1A, member 1)
- Scn2a (sodium channel, voltage-gated, type II, alpha)
- Setbp1 (SET binding protein 1)
- Spink5 (serine peptidase inhibitor, Kazal type 5)
- Stxbp1 (syntaxin binding protein 1)
- Tacr1 (tachykinin receptor 1)
- Tlr3 (toll-like receptor 3)
- Tlr4 (toll-like receptor 4)
- Tlr5 (toll-like receptor 5)
- Tlr9 (toll-like receptor 9)
- Tnc (tenascin C)
- Tnfrsf13b (tumor necrosis factor receptor superfamily, member 13b)
- Tns1 (tensin 1)
- Trpa1 (transient receptor potential cation channel, subfamily A, member 1)
- Tslp (thymic stromal lymphopoietin)
- Wdr36 (WD repeat domain 36)
- Xpc (xeroderma pigmentosum, complementation group C)
